# [formate-C-acetyltransferase]-activating enzyme activity

Organism: Escherichia coli K-12
Source: Gene Ontology annotations
Aspect: molecular function
Evidence codes: IBA biological aspect of ancestor; IDA direct assay; IEA electronic annotation

Catalysis of the reaction: S-adenosyl-L-methionine + dihydroflavodoxin + [formate C-acetyltransferase]-glycine = 5'-deoxyadenosine + L-methionine + flavodoxin semiquinone + [formate C-acetyltransferase]-glycin-2-yl radical.

Genes annotated directly (4):
- nrdG (anaerobic ribonucleoside-triphosphate reductase activating protein): enables, IEA
- pflA (pyruvate formate-lyase activating enzyme): enables, IDA PMID:6364987; IEA; IBA
- pflC (putative pyruvate formate-lyase 2 activating enzyme PflC): enables, IEA
- ybiY (putative pyruvate formate-lyase activating enzyme YbiY): enables, IEA

Complexes and other annotated entities (1):
- nrdDG class III anaerobic ribonucleotide reductase activation complex: enables, IDA PMID:9305874

Identifier: GO:0043365
Parent terms: is a glycyl-radical enzyme activating activity
